# immunodeficiency 93

Organism: Mus musculus
Source: Alliance of Genome Resources disease annotations
Evidence codes: IEA electronic annotation

A primary immunodeficiency disease that is characterized by onset of recurrent viral and bacterial infections, particularly with encapsulated bacteria, and hypertrophic cardiomyopathy in the first months or years of life and that has material basis in homozygous or compound heterozygous mutation in the FNIP1 gene on chromosome 5q31.

Associated genes (1):
- Fnip1 (folliculin interacting protein 1): implicated via orthology, IEA based on FNIP1 (Hsa)

Identifier: DOID:0061063
Synonyms: IMD93; immunodeficiency 93 and hypertrophic cardiomyopathy
Parent terms: is a autosomal recessive disease; is a hypertrophic cardiomyopathy; is a primary immunodeficiency disease
